Disease: visceral heterotaxy 14
Species: Xenopus laevis
Database: Alliance of Genome Resources disease annotations
Description: A visceral heterotaxy that has material basis in homozygous or compound heterozygous mutation in the C1ORF127 gene on chromosome 1p36.
Identifier: DOID:0061123
Synonyms: HETEROTAXY, VISCERAL, 14, AUTOSOMAL; HTX14
Parent terms: is a Visceroatrial Heterotaxy, Autosomal Recessive
Evidence codes: IEA electronic annotation

Associated genes (1):
- ciroz.L (ciliated left-right organizer protein containing ZP-N domains L homeolog): implicated via orthology, IEA based on CIROZ (Hsa)
